Organism: Homo sapiens
Source: ChEA3 tissue library, hematopoietic
Content: genes co-expressed with the factor in samples of this tissue

Co-expressed genes (300):
RP11-791G16.5, CD46P1, MED15P3, LAMTOR3P1, MIX23P3, UFSP1, GARIN1A, CTD-2335O3.2, RP11-428F18.2, OR5K2, CTSLP8, MXI1, OR51AB1P, DHFRP2, H4C7, CTSLP6, ZNF885P, AC009491.1, DNM1P17, RP11-697E2.7, RP11-134G8.2, OR6K4P, OR6K5P, OR10Z1, STRADB,
GYPB, NEK2P4, RHCE, CDCA2, KRT1, SNCA, RP11-65B23.5, HEPACAM2, CTSLP1, NCEH1, CTD-2293H3.3, HEMGN, RP13-228J13.6, CDC25C, TMOD1, RP4-635A23.3, CTSE, AHSP, HMBS, GYPA, UBB, ALAD, XG, MTND4LP14, BTNL10P,
HBD, FECH, SELENBP1, PAGE2, AL513412.1, BNIP3L, EIF2AK1, CMAS, MIMS2, ALG1L5P, RHAG, JAZF1, CA1, PITHD1, CIAO2AP2, RP11-727A23.1, ATOSB, RP11-545M17.3, SOX6, ADIPOR1, MTND4LP24, AC068042.1, ABCB10, FAM50B, CA2,
RPIA, GDE1, RP11-63A23.2, CYP2D7, PRDX2, TRIM10, FOXO4, NF1P8, POMZP3, RP11-659G9.1, SLC25A37, GYPC, SHISA7, FHDC1, ORMDL3, TSPO2, ACSL6, OR2AT1P, MYL4, ARHGEF37, ATP5F1AP3, SLC4A1, BPGM, ARHGAP42, TLCD4,
RP11-173A8.2, CR1L, HBM, MTND5P14, PIGQ, DCAF12, SLC22A23, TENT5C, ZFPM1, KAT2B, TRIM58, RHBDF1P1, EPB42, NIPA2P1, RPL35AP, EIF4HP1, ALAS2, TSPAN5, CCNF, HTR1A, CDC27, ESCO2, C9orf78, PAX9, CA3,
EPOR, RP11-177C12.4, NF1P10, MKRN1, CPOX, OR4G2P, OR51D1, FAT2, UBE2H, PAGE2B, VCF1, MBNL3, TNS1, MINPP1, OR1S2, FOXO3, GMPR, SLC48A1, GLRX5, EMC3, RP11-259G18.2, RP11-385D13.1, XK, FBXO7, KEL,
POMGNT2, AC010894.4, MTND4P14, CTD-3193K9.1, SIAH2, RANBP10, RNF123, OPTN, ATOH1, SRXN1, ELMO3, LALBA, VWC2L, SLC14A1, HSBP1P1, HBA2, ACHE, PLEK2, ATP1B2, ABCB6, ANK1, NMNAT1P4, TBX10, JPT2, CGB3,
PABPC1P8, FAM117A, NXPE2, AC004945.1, SPRR2F, HBA1, KIF20A, RP1-281H8.3, DNAJA4, IFIT1B, ASB9P1, OR2L3, UBE2MP1, HAGH, PAQR9, RP11-1379J22.7, SPMAP2, OR4X1, CSAG4, OR51A2, YBX2, RAB5CP2, YR211F11.2, SPRR4, NKX1-1,
AC002069.6, OR2V2, NMNAT1P5, RP11-536P16.4, GPR6, BLVRB, RP1-154J13.3, CH17-118O6.4, ELSPBP1, RP11-21I4.2, MEMO1P4, GCNT1P4, RP11-536P16.8, OR2H4P, RP1-215K18.4, RP11-31H15.2, GAS2L1P1, IL22RA1, RNF10, OR51F5P, IGLVVI-25-1, SNCB, RP11-54P19.1, RP11-263F14.3, SLC2A1,
GAST, WNK1, OR52J2P, LA16C-60H5.7, AF013593.1, OR10D1P, HS6ST1P1, ASS1P7, OR2L5, CTC-320C6.1, FOXN3P1, DMTN, PRAMEF8, KLHL38, CCT8L2, RP11-402P6.3, RP11-402P6.4, RFPL4AP1, AC097463.1, OSBPL9P4, TANGO2, RPL5P21, COX6B1P6, HBB, NEUROD6,
ELOA3BP, RP11-38J22.2, APCS, DUXAP6, BCL9P1, AC018641.7, AURKB, RP11-598O8.1, RNF11, OR2J2, RP11-146E13.5, BARHL1, HSD3BP5, MROH2B, GPR15LG, RP11-1H8.6, ADAM24P, UQCRBP3, NFIX, OR6V1, FAM187B, SDC4P, OR51F4P, AC024082.3, RFESD,
RP11-707E21.1, HAO2, AKR1B10P1, CLK3, RP5-937E21.1, VN1R80P, OPN4, PTGER4P2, RP11-521C20.1, TCP11L2, RP11-959F10.4, GREP1, OR2A14, TRPV4, ZNF402P, TBL1YP1, ZNF733P, RP11-462H3.2, SLC30A1, CTD-2020P22.1, CTB-60B18.10, PHB1P16, OR12D3, LRRC31, GTSF1L

Transcription factor: FOXD4L1 (forkhead box D4 like 1)
